subapical part of cell
Canis lupus familiaris, Gene Ontology annotations

The region of a polarized cell that is just below the apical region. For example, in a polarized epithelial cell, the apical region has an exposed surface and lies opposite to the basal lamina that separates the epithelium from other tissue so the subapical region is further from the exposed surface and closer to the basal lamina.

Identifier: GO:0120219
Synonyms: subapical region of cell
Parent terms: is a cellular anatomical structure
Aspect: cellular component
Evidence codes: IEA electronic annotation

Genes annotated directly (2):
- CROCC (ciliary rootlet coiled-coil, rootletin): located in, IEA
- BBLN (bublin coiled coil protein): located in, IEA
